GO term: regulation of cell growth
Species: Sus scrofa
Database: Gene Ontology annotations
Description: Any process that modulates the frequency, rate, extent or direction of cell growth.
Identifier: GO:0001558
Parent terms: is a regulation of growth; is a regulation of cellular component organization
Regulates: regulates cell growth
Child terms with annotated genes: regulation of cell growth by extracellular stimulus (1); positive regulation of cell growth (73); negative regulation of cell growth (78); regulation of cell growth involved in cardiac muscle cell development (2); regulation of extent of cell growth (32); regulation of chondrocyte hypertrophy (1); regulation of dendrite extension (11)
Aspect: biological process
Evidence codes: IEA electronic annotation

Genes annotated directly: involved in, IEA (20):
ACRBP ATAD3A BMPR2 DCUN1D5 IGFBP7 IGFBPL1 ING5 JADE1 KAZALD1 KIF14 LAMTOR2 MAD2L2 MEAF6 MTOR NUBP1 PTCH2 RPTOR STK11 TNC URI1

Further genes annotated to more specific terms (149):
- ABL1 (ABL proto-oncogene 1, non-receptor tyrosine kinase)
- ACVR1B (activin A receptor type 1B)
- ADAM10 (ADAM metallopeptidase domain 10)
- ADAM15 (ADAM metallopeptidase domain 15)
- ADAM17 (ADAM metallopeptidase domain 17)
- ARMC12 (armadillo repeat containing 12)
- BMP10 (bone morphogenetic protein 10)
- BRAT1 (BRCA1 associated ATM activator 1)
- BRCA1 (BRCA1 DNA repair associated)
- CCAR2 (cell cycle and apoptosis regulator 2)
- CCDC85B (coiled-coil domain containing 85B)
- CCN3 (cellular communication network factor 3)
- CDC42 (cell division cycle 42)
- CDH2 (cadherin 2)
- CDKL3 (cyclin dependent kinase like 3)
- CDKN1A (cyclin dependent kinase inhibitor 1A)
- CDKN2A (cyclin dependent kinase inhibitor 2A)
- CDKN2AIP (CDKN2A interacting protein)
- CDKN2C (cyclin dependent kinase inhibitor 2C)
- CDKN2D (cyclin dependent kinase inhibitor 2D)
- CEP43 (centrosomal protein 43)
- CGRRF1 (cell growth regulator with ring finger domain 1)
- CPNE6 (copine 6)
- CPNE9 (copine family member 9)
- CXCL16 (C-X-C motif chemokine ligand 16)
- DACT3 (dishevelled binding antagonist of beta catenin 3)
- DCBLD2 (discoidin, CUB and LCCL domain containing 2)
- DCSTAMP (dendrocyte expressed seven transmembrane protein)
- DCUN1D3 (defective in cullin neddylation 1 domain containing 3)
- DDX3X (DEAD-box helicase 3 X-linked)
- DDX49 (DEAD-box helicase 49)
- DERL2 (derlin 2)
- DIP2B (disco interacting protein 2 homolog B)
- DSCAM (DS cell adhesion molecule)
- EDN1 (endothelin 1)
- EFNA5 (ephrin A5)
- EIF4G1 (eukaryotic translation initiation factor 4 gamma 1)
- EIF4G2 (eukaryotic translation initiation factor 4 gamma 2)
- ENPP1 (ectonucleotide pyrophosphatase/phosphodiesterase 1)
- EPHA7 (EPH receptor A7)
- ERBB2 (erb-b2 receptor tyrosine kinase 2)
- EXOSC2 (exosome component 2)
- EXOSC4 (exosome component 4)
- EXOSC9 (exosome component 9)
- FBP1 (fructose-bisphosphatase 1)
- FRZB (frizzled related protein)
- GAS1 (growth arrest specific 1)
- GDF2 (growth differentiation factor 2)
- GJA1 (gap junction protein alpha 1)
- GNG4 (G protein subunit gamma 4)
- GOLGA4 (golgin A4)
- GSK3A (glycogen synthase kinase 3 alpha)
- H3-3A (H3.3 histone A)
- HDGFL2 (HDGF like 2)
- HNF4A (hepatocyte nuclear factor 4 alpha)
- HRG (histidine rich glycoprotein)
- HYAL1 (hyaluronidase 1)
- HYAL2 (hyaluronidase 2)
- INHBA (inhibin subunit beta A)
- INO80 (INO80 complex ATPase subunit)
- IP6K2 (inositol hexakisphosphate kinase 2)
- ISLR (immunoglobulin superfamily containing leucine rich repeat)
- ISLR2 (immunoglobulin superfamily containing leucine rich repeat 2)
- JUP (junction plakoglobin)
- KIF26A (kinesin family member 26A)
- KLHL22 (kelch like family member 22)
- KRT17
- LATS2 (large tumor suppressor kinase 2)
- LGI1 (leucine rich glioma inactivated 1)
- MAP2 (microtubule associated protein 2)
- MAP3K13 (mitogen-activated protein kinase kinase kinase 13)
- MEG3 (maternally expressed 3)
- METTL1 (methyltransferase 1, tRNA methylguanosine)
- MINAR1 (membrane integral NOTCH2 associated receptor 1)
- MMP14 (matrix metallopeptidase 14)
- MSX1 (msh homeobox 1)
- MT3 (metallothionein 3)
- MUL1 (mitochondrial E3 ubiquitin protein ligase 1)
- NCBP1 (nuclear cap binding protein subunit 1)
- NEDD4L (NEDD4 like E3 ubiquitin protein ligase)
- NME6 (NME/NM23 nucleoside diphosphate kinase 6)
- NRP1 (neuropilin 1)
- NTN1 (netrin 1)
- OSGIN1 (oxidative stress induced growth inhibitor 1)
- OSGIN2 (oxidative stress induced growth inhibitor family member 2)
- PABIR1 (PP2A Aalpha (PPP2R1A) and B55A (PPP2R2A) interacting phosphatase regulator 1)
- PHB1 (prohibitin 1)
- PLAA (phospholipase A2 activating protein)
- PLXNA3 (plexin A3)
- PLXNA4 (plexin A4)
- PML (PML nuclear body scaffold)
- POU4F2 (POU class 4 homeobox 2)
- PPP1R9B (protein phosphatase 1 regulatory subunit 9B)
- PPT1 (palmitoyl-protein thioesterase 1)
- PSMD10 (proteasome 26S subunit, non-ATPase 10)
- PTPRJ (protein tyrosine phosphatase receptor type J)
- RACK1 (receptor for activated C kinase 1)
- RASAL1 (RAS protein activator like 1)
- RB1 (RB transcriptional corepressor 1)
- RBBP7 (RB binding protein 7, chromatin remodeling factor)
- RERG (RAS like estrogen regulated growth inhibitor)
- RHOA (ras homolog family member A)
- RIMS1 (regulating synaptic membrane exocytosis 1)
- RTN4 (reticulon 4)
- RTN4R (reticulon 4 receptor)
- SEMA3A (semaphorin 3A)
- SEMA3G (semaphorin 3G)
- SEMA4D (semaphorin 4D)
- SEMA7A (semaphorin 7A)
- SESN1 (sestrin 1)
- SESN2 (sestrin 2)
- SFRP1 (secreted frizzled related protein 1)
- SFRP2 (secreted frizzled related protein 2)
- SH3BP4 (SH3 domain binding protein 4)
- SIN3A (SIN3 transcription regulator family member A)
- SLC25A33 (solute carrier family 25 member 33)
- SLC44A4 (solute carrier family 44 member 4)
- SLIT2 (slit guidance ligand 2)
- SLIT3 (slit guidance ligand 3)
- SMAD4 (SMAD family member 4)
- SMAD7 (SMAD family member 7)
- SMARCA4 (SWI/SNF related, matrix associated, actin dependent regulator of chromatin, subfamily a, member 4)
- SOX17 (SRY-box transcription factor 17)
- SPHK1 (sphingosine kinase 1)
- SPHK2 (sphingosine kinase 2)
- ST7L (suppression of tumorigenicity 7 like)
- STK3 (serine/threonine kinase 3)
- SUPV3L1 (Suv3 like RNA helicase)
- SYT1 (synaptotagmin 1)
- SYT2 (synaptotagmin 2)
- SYT3 (synaptotagmin 3)
- SYT4 (synaptotagmin 4)
- TAF9B (TATA-box binding protein associated factor 9b)
- TGFB1 (transforming growth factor beta 1)
- TGFB2 (transforming growth factor beta 2)
- TGFBR1 (transforming growth factor beta receptor 1)
- TP53 (tumor protein p53)
- TRIM32 (tripartite motif containing 32)
- TSPYL2 (TSPY like 2)
- TWF2 (twinfilin actin binding protein 2)
- ULK1 (unc-51 like autophagy activating kinase 1)
- ULK2 (unc-51 like autophagy activating kinase 2)
- VEGFA (vascular endothelial growth factor A)
- VIM (vimentin)
- WT1 (WT1 transcription factor)
- YAP1 (Yes1 associated transcriptional regulator)
- ZDHHC18 (zinc finger DHHC-type palmitoyltransferase 18)
- ZFYVE27 (zinc finger FYVE-type containing 27)
- ZNF639 (zinc finger protein 639)
